Gene set: GTEx BloodVessel 20-29 vs 50-59
Species: Homo sapiens
Database: Harmonizome dataset GTEx Tissue-Specific Aging Signatures
Description: aging signature described by "GTEx [Tissue] [Background Age] vs [Sample Age]" (Genotype Tissue Expression)
Set type: tissue sample
Association: gene-tissue sample associations by differential expression of gene across tissue samples
Measurement: gene expression by RNA-seq

Increased expression (250):
PTCHD4 LNCTAM34A SEMA3E COXFA4L2 CADPS2 RUNX2 MIR34AHG SCN3A JAKMIP2 DERL3 ZMAT3 CDKN2A UNC13A PCDH9 TEX9 IL7 POU6F2 ROBO2 CXCR4 GALNT3 PREX2 COL10A1 SLC14A1 EDA2R MNMIP1
SCGB3A2 NRGN FDXR COL11A1 HAGHL NOTCH2NLB GALNT5 PCDH10 PGF WSCD2 UNC5B GLRB PODNL1 DLX4 WDR97 TMEM130 DAPK2 PIDD1 EPHA6 LMF2 NXPH4 KCNK2 PYHIN1 CCDC181 SPATA18
UNC5B-AS1 LMO3 PLXNB2 MAN2C1 SEPTIN4 XRCC3 PSTPIP2 DDB2 ADAMTS7P3 CHKB PHLDA3 SYT12 AHNAK2 KRT7 CHROMR TMEM44 STAT2 EOLA2-DT TRIM22 FRZB SHTN1 POT1-AS1 CD69 GABRA4 PARD6G-AS1
MTNAP1 COL24A1 NPM2 HLA-DQB1-AS1 SLC26A5 PCLO P2RY8 APOBEC3H ITGB2-AS1 ARL4C ADAMTS7 SCG2 MAPK8IP3 ASIC3 TRIM46 TTLL3 F2R MASP1 DNHD1 RABL2B TYK2 TBC1D32 LENG8 CCDC78 NFASC
GOT1-DT TMEM116 SCN2A FAM193B CATSPERG UBA7 SCART1 F2RL2 LINC00106 GPR88 D2HGDH BTBD19 MIR210HG NRG1 ST8SIA1 RTN4R CIITA THBS3 ITK FAM13A-AS1 ANKRD36 TAGAP TCIRG1 COL16A1 INF2
PALD1 BRINP1 IL7R EPOR CEP131 GATD1-DT PRDM1 SFI1 DLEC1 PRDM8 CETP SCN9A MRNIP CDH11 CFLAR-AS1 FCHSD1 LPAR2 VCAM1 SMPD3 RNASET2 CCL5 BAIAP2L2 RN7SKP23 MMP11 INPP5D
TNFRSF10B CATSPER2 CD109 CCDC200 KRT18 GHRLOS HAUS5 CARD11 RGS1 LIG1 PML COL11A2 DENND6B MGAM PROS1 C8orf34 PDE11A SLC19A1 CORO7 NR2F2-AS1 CDH24 ANXA2R-OT1 MSH5 PRKX FRMD4B
CEMIP TNFRSF10C CD5 TSC22D1-AS1 RPH3AL-AS1 RAB38 EOLA1-DT MZF1 SAP30L-AS1 RBM11 ZMYND15 NEAT1 EYA4 CD226 CCL28 TNS3 RAB17 KLHL6 KAT2A CD6 ATG16L2 ESM1 PARP15 OGFR RFTN1
SORL1 TAS2R20 RPS27L ARHGEF28 CD72 C20orf203 ABCA7 CILP2 IFITM10 PCDH10-DT RABL2A SKIC2 RASAL3 ZGRF1 CD28 DDIT4L METTL17 FGF17 PARP10 HDAC6 MROH7 PXN-AS1 CD8A NRXN3 EPS8L2
CHTF18 ADAM8 PENK GRIN3B LOC101929494 ZBTB25 CD247 ACAD11 TREX2 RUSC1-AS1 STX16 PROC LCMT1-AS2 AMZ1 PPP1R13L MPIG6B DNAH1 MXD3 CELF6 HLA-DRA GPRIN3 TRPA1 TNFRSF14 TEDC1 ANXA2R-AS1

Decreased expression (250):
DCAF7, ZNF518B, ALDH9A1, MRPS17, ASB7, ZCCHC24, ZFP1, ZNNT1, ACTRT3, FBXL5, UTP11, DCTN5, ZBTB24, AP3M1, ZSCAN21, TMEM184C, CHP1, WDR82, MRPL35, C3orf70, FAM120A, ZNF134, RTN3, RTL6, ISG20L2,
POPDC1, USP10, SETD7, COPS5, METAP2, SOS2, MKRN2, SMIM10L1, BRCC3, ZSCAN12, AP2M1, GTF3C4, RBM18, C5orf22, TYW2, POLE3, ZNF614, ZNF398, FBXO30, MRPS35, CCDC25, ENOX1, ZC3H12C, NKAPD1, UBE3C,
CDC23, OCRL, ANKRD46, ABRAXAS2, POLR2B, YBX1, E2F6, NOA1, ZNF41, CNIH4, ZKSCAN5, TTI2, DHX8, SDAD1, PPP1R3D, SORBS1, CBLL1, HMGN4, WWP1, ZNF584, TTI1, RAB10, RAE1, ZNF420, ZNF28,
DNAJC15, ZFAND4, USP38, MSANTD4, TOMM70, PRDM4, ATMIN, RNF10, CEP76, FAM13B, UBE2G1, VAPB, ADSL, VTA1, PI15, GID4, ACOX1, SMIM13, TMEM186, ZFYVE9, TRIM62, PBDC1, RNF14, RNF34, DPH3,
EMC3, GNE, PHAX, AP3B1, INTS12, ZNF570, DLD, PTPN11, CAMKMT, ACOT2, RUNDC1, USP39, NACC2, ADNP, PLRG1, SOCS6, POLR2D, PREP, FERMT2, USP9X, CIDECP1, ZNF613, GYG1, ERC1, BRPF1,
IMMT, ACTR8, MRPL36, CSNK2A1, KLHL15, DSTYK, BCL9, POLR1F, NXN, RAD1, NAA30, CUL1, GOLGA7, CNOT11, LRRC3, ADGRG2, DERL1, IPO7, RPL7L1, SPECC1L, GSK3A, MIMS2, PYROXD1, PPARA, FBXO28,
ELOA, TFB2M, GDE1, AIMP2, RAMAC, GRSF1, PDZD8, ACTR1A, KLHDC10, CPSF2, SRRD, CHAMP1, DDX20, NSMAF, ZNF317, PPP1R8, HCG11, RPP38, KIAA1143, PSME3, ASNSD1, SPTY2D1, USP54, ARID1A, EPAS1,
LPAR1, MCM3, EIF4G2, CRKL, DAXX, MTF1, SNAP29, TCFL5, ERBIN, COP1, PRCC, FBXO45, ADGRA3, PRUNE1, SERBP1, DCAF6, METTL2A, MTMR12, ZNF778, SLC8A2, KAT14, ABHD5, UMPS, FASTKD2, STARD7,
SYPL2, ANGPTL1, SPRTN, GSPT1, MTFR1, ZNF416, PLAA, BLMH, JAGN1, DYNC1LI1, ARL14EP, PPM1G, EIF3A, ZNF2, COX10, CGRRF1, PNPLA8, BRAP, CSDE1, SLC25A3, TGFBRAP1, TIPRL, HYLS1, WDR53, ZNF747,
ASXL2, ZNF544, SNX12, MRPS18C, MYCBP, MRPL44, MAN1A2, MRPS28, SEPHS1, UBP1, ZNF829, WSB2, WNK1, ZNRF3, GPHN, HBS1L, STRBP, C6orf47, RRM1, CRK, VRK2, ESS2, PITPNA, FBXW2, PRKACA
